18400362-Figure4b
Homo sapiens, Harmonizome dataset GeneSigDB Published Gene Signatures

Study: PMID:18400362
Link: http://genesigdb.org/genesigdb/signaturedetail.jsp?signatureId=18400362-Figure4b
Set type: PubMedID
Association: gene-PubMedID associations by PubMedID of publication reporting gene signature
Measurement: association by data aggregation

Genes (47):
SOX5, UPP1, KIF21B, ITGAX, SLC27A2, KCNK1, HIP1R, IFI16, TOMM20, NADSYN1, MID1IP1, CCDC69, NEFH, FAM110B, NF2, PSD3, NMU, SFTPB, PRKCZ, PIDD1, MPDZ, VPS37B, HLA-DRB4, PPIC, PLA2G2D,
CD48, GH1, TNS3, GDF11, LPL, CRAT, TANC2, ARHGEF17, PON2, SEL1L3, SLCO4A1, ZFP37, TP63, PLG, CLEC2D, ZNF239, CA3, XIST, FABP5P11, G0S2, PPP1R16B, TNFRSF4
